# SU-14813

Organism: Homo sapiens
Source: DSigDB
Evidence: kinase inhibitor profiling, Kinome Scan panel

Targets (146):
- CSF1R (colony stimulating factor 1 receptor): Kd 3.6 nM
- SRPK2 (SRSF protein kinase 2): Kd 200.0 nM
- LYN (LYN proto-oncogene, Src family tyrosine kinase): Kd 810.0 nM
- KDR (kinase insert domain receptor): Kd 2.3 nM
- RPS6KB1 (ribosomal protein S6 kinase B1): Kd 150.0 nM
- ABL1 (ABL proto-oncogene 1, non-receptor tyrosine kinase): Kd 560.0 nM; Kd 870.0 nM; Kd 220.0 nM; Kd 240.0 nM
- SRPK3 (SRSF protein kinase 3): Kd 120.0 nM
- MAP4K3 (mitogen-activated protein kinase kinase kinase kinase 3): Kd 210.0 nM
- NUAK2 (NUAK family kinase 2): Kd 400.0 nM
- LATS1 (large tumor suppressor kinase 1): Kd 850.0 nM
- FGFR2 (fibroblast growth factor receptor 2): Kd 790.0 nM
- DCLK3 (doublecortin like kinase 3): Kd 240.0 nM
- ULK1 (unc-51 like autophagy activating kinase 1): Kd 82.0 nM
- PHKG1 (phosphorylase kinase catalytic subunit gamma 1): Kd 83.0 nM
- AAK1 (AP2 associated kinase 1): Kd 66.0 nM
- JAK3 (Janus kinase 3): Kd 580.0 nM
- CSNK2A2 (casein kinase 2 alpha 2): Kd 300.0 nM
- CSNK1A1 (casein kinase 1 alpha 1): Kd 400.0 nM
- TYK2 (tyrosine kinase 2): Kd 760.0 nM
- PDGFRB (platelet derived growth factor receptor beta): Kd 0.29 nM
- GRK7 (G protein-coupled receptor kinase 7): Kd 470.0 nM
- ITK (IL2 inducible T cell kinase): Kd 190.0 nM
- DYRK1A (dual specificity tyrosine phosphorylation regulated kinase 1A): Kd 260.0 nM
- PDGFRA (platelet derived growth factor receptor alpha): Kd 1.1 nM
- RPS6KA1 (ribosomal protein S6 kinase A1): Kd 180.0 nM
- CLK4 (CDC like kinase 4): Kd 250.0 nM
- CDK7 (cyclin dependent kinase 7): Kd 930.0 nM
- TLK2 (tousled like kinase 2): Kd 270.0 nM
- STK26 (serine/threonine kinase 26): Kd 330.0 nM
- CSNK1E (casein kinase 1 epsilon): Kd 340.0 nM
- ULK3 (unc-51 like kinase 3): Kd 42.0 nM
- BLK (BLK proto-oncogene, Src family tyrosine kinase): Kd 750.0 nM
- STK4 (serine/threonine kinase 4): Kd 130.0 nM
- STK16 (serine/threonine kinase 16): Kd 730.0 nM
- PTK2B (protein tyrosine kinase 2 beta): Kd 600.0 nM
- CAMKK1 (calcium/calmodulin dependent protein kinase kinase 1): Kd 850.0 nM
- PRKAA1 (protein kinase AMP-activated catalytic subunit alpha 1): Kd 100.0 nM
- SGK3 (serum/glucocorticoid regulated kinase family member 3): Kd 250.0 nM
- LRRK2 (leucine rich repeat kinase 2): Kd 72.0 nM; Kd 70.0 nM
- RIOK1 (RIO kinase 1): Kd 590.0 nM
- STK25 (serine/threonine kinase 25): Kd 360.0 nM
- MAP2K1 (mitogen-activated protein kinase kinase 1): Kd 77.0 nM
- PAK3 (p21 (RAC1) activated kinase 3): Kd 190.0 nM
- FGR (FGR proto-oncogene, Src family tyrosine kinase): Kd 390.0 nM
- ULK2 (unc-51 like autophagy activating kinase 2): Kd 65.0 nM
- ALK (ALK receptor tyrosine kinase): Kd 490.0 nM
- STK17B (serine/threonine kinase 17b): Kd 320.0 nM
- STK11 (serine/threonine kinase 11): Kd 360.0 nM
- HIPK2 (homeodomain interacting protein kinase 2): Kd 92.0 nM
- MUSK (muscle associated receptor tyrosine kinase): Kd 100.0 nM
- CDK16 (cyclin dependent kinase 16): Kd 940.0 nM
- PIP5K1A (phosphatidylinositol-4-phosphate 5-kinase type 1 alpha): Kd 130.0 nM
- HUNK (hormonally up-regulated Neu-associated kinase): Kd 3.7 nM
- TNIK (TRAF2 and NCK interacting kinase): Kd 90.0 nM
- CHEK2 (checkpoint kinase 2): Kd 40.0 nM
- MAP2K5 (mitogen-activated protein kinase kinase 5): Kd 75.0 nM
- CSNK1G1 (casein kinase 1 gamma 1): Kd 1000.0 nM
- ANKK1 (ankyrin repeat and kinase domain containing 1): Kd 160.0 nM
- MAP3K12 (mitogen-activated protein kinase kinase kinase 12): Kd 560.0 nM
- NEK6 (NIMA related kinase 6): Kd 600.0 nM
- CSNK1G2 (casein kinase 1 gamma 2): Kd 790.0 nM
- MAP3K7 (mitogen-activated protein kinase kinase kinase 7): Kd 100.0 nM
- DCLK1 (doublecortin like kinase 1): Kd 550.0 nM
- NUAK1 (NUAK family kinase 1): Kd 460.0 nM
- SLK (STE20 like kinase): Kd 460.0 nM
- PLK4 (polo like kinase 4): Kd 180.0 nM
- FLT4 (fms related receptor tyrosine kinase 4): Kd 50.0 nM
- MAP3K3 (mitogen-activated protein kinase kinase kinase 3): Kd 300.0 nM
- STK10 (serine/threonine kinase 10): Kd 230.0 nM
- AURKC (aurora kinase C): Kd 810.0 nM
- MAP4K1 (mitogen-activated protein kinase kinase kinase kinase 1): Kd 15.0 nM
- CSNK1G3 (casein kinase 1 gamma 3): Kd 570.0 nM
- STK39 (serine/threonine kinase 39): Kd 430.0 nM
- YES1 (YES proto-oncogene 1, Src family tyrosine kinase): Kd 260.0 nM
- TLK1 (tousled like kinase 1): Kd 630.0 nM
- MAP4K5 (mitogen-activated protein kinase kinase kinase kinase 5): Kd 300.0 nM
- HIPK4 (homeodomain interacting protein kinase 4): Kd 970.0 nM
- SRMS (src-related kinase lacking C-terminal regulatory tyrosine and N-terminal myristylation sites): Kd 62.0 nM
- MERTK (MER proto-oncogene, tyrosine kinase): Kd 66.0 nM
- STK33 (serine/threonine kinase 33): Kd 130.0 nM
- STK24 (serine/threonine kinase 24): Kd 100.0 nM
- SBK1 (SH3 domain binding kinase 1): Kd 620.0 nM
- AXL (AXL receptor tyrosine kinase): Kd 84.0 nM
- CAMK1G (calcium/calmodulin dependent protein kinase IG): Kd 940.0 nM
- RPS6KA4 (ribosomal protein S6 kinase A4): Kd 200.0 nM
- GRK4 (G protein-coupled receptor kinase 4): Kd 370.0 nM
- BMPR2 (bone morphogenetic protein receptor type 2): Kd 200.0 nM
- STK3 (serine/threonine kinase 3): Kd 65.0 nM
- FLT1 (fms related receptor tyrosine kinase 1): Kd 4.7 nM
- FLT3 (fms related receptor tyrosine kinase 3): Kd 0.7 nM; Kd 1.8 nM; Kd 44.0 nM; Kd 5.4 nM
- RET (ret proto-oncogene): Kd 14.0 nM; Kd 18.0 nM; Kd 37.0 nM; Kd 24.0 nM
- CLK2 (CDC like kinase 2): Kd 150.0 nM
- IRAK1 (interleukin 1 receptor associated kinase 1): Kd 26.0 nM
- BMP2K (BMP2 inducible kinase): Kd 27.0 nM
- RPS6KA2 (ribosomal protein S6 kinase A2): Kd 260.0 nM
- SIK2 (salt inducible kinase 2): Kd 750.0 nM
- MYLK4 (myosin light chain kinase family member 4): Kd 32.0 nM
- MAP3K2 (mitogen-activated protein kinase kinase kinase 2): Kd 73.0 nM
- MAP3K19 (mitogen-activated protein kinase kinase kinase 19): Kd 12.0 nM
- GAK (cyclin G associated kinase): Kd 44.0 nM
- JAK1 (Janus kinase 1): Kd 97.0 nM
- MAST1 (microtubule associated serine/threonine kinase 1): Kd 300.0 nM
- IKBKE (inhibitor of nuclear factor kappa B kinase subunit epsilon): Kd 480.0 nM
- MYLK (myosin light chain kinase): Kd 360.0 nM
- DAPK3 (death associated protein kinase 3): Kd 170.0 nM
- RIOK2 (RIO kinase 2): Kd 140.0 nM
- CLK1 (CDC like kinase 1): Kd 360.0 nM
- CIT (citron rho-interacting serine/threonine kinase): Kd 94.0 nM
- ROCK2 (Rho associated coiled-coil containing protein kinase 2): Kd 660.0 nM
- TAOK3 (TAO kinase 3): Kd 310.0 nM
- STK35 (serine/threonine kinase 35): Kd 8.2 nM
- TBK1 (TANK binding kinase 1): Kd 160.0 nM
- HIPK1 (homeodomain interacting protein kinase 1): Kd 970.0 nM
- NTRK1 (neurotrophic receptor tyrosine kinase 1): Kd 480.0 nM
- CAMK2A (calcium/calmodulin dependent protein kinase II alpha): Kd 350.0 nM
- MARK2 (microtubule affinity regulating kinase 2): Kd 440.0 nM
- AURKB (aurora kinase B): Kd 340.0 nM
- EIF2AK4 (eukaryotic translation initiation factor 2 alpha kinase 4): Kd 470.0 nM
- CSNK1D (casein kinase 1 delta): Kd 260.0 nM
- STK38 (serine/threonine kinase 38): Kd 700.0 nM
- MAP2K2 (mitogen-activated protein kinase kinase 2): Kd 120.0 nM
- CAMK2D (calcium/calmodulin dependent protein kinase II delta): Kd 760.0 nM
- MAP3K13 (mitogen-activated protein kinase kinase kinase 13): Kd 540.0 nM
- TTK (TTK protein kinase): Kd 180.0 nM
- FER (FER tyrosine kinase): Kd 34.0 nM
- DAPK1 (death associated protein kinase 1): Kd 270.0 nM
- LATS2 (large tumor suppressor kinase 2): Kd 430.0 nM
- NTRK3 (neurotrophic receptor tyrosine kinase 3): Kd 220.0 nM
- IRAK4 (interleukin 1 receptor associated kinase 4): Kd 82.0 nM
- HIPK3 (homeodomain interacting protein kinase 3): Kd 83.0 nM
- KIT (KIT proto-oncogene, receptor tyrosine kinase): Kd 0.68 nM; Kd 0.56 nM; Kd 0.25 nM; Kd 0.29 nM
- CHUK (component of inhibitor of nuclear factor kappa B kinase complex): Kd 670.0 nM
- STK17A (serine/threonine kinase 17a): Kd 24.0 nM
- DSTYK (dual serine/threonine and tyrosine protein kinase): Kd 930.0 nM
- PRKAA2 (protein kinase AMP-activated catalytic subunit alpha 2): Kd 290.0 nM
- CAMK1D (calcium/calmodulin dependent protein kinase ID): Kd 970.0 nM
- MINK1 (misshapen like kinase 1): Kd 69.0 nM
- RPS6KA5 (ribosomal protein S6 kinase A5): Kd 150.0 nM
- MAP4K4 (mitogen-activated protein kinase kinase kinase kinase 4): Kd 260.0 nM
- FGFR3 (fibroblast growth factor receptor 3): Kd 560.0 nM; Kd 380.0 nM
- DAPK2 (death associated protein kinase 2): Kd 400.0 nM
- MYLK2 (myosin light chain kinase 2): Kd 190.0 nM
- NTRK2 (neurotrophic receptor tyrosine kinase 2): Kd 990.0 nM
- PHKG2 (phosphorylase kinase catalytic subunit gamma 2): Kd 100.0 nM
- MELK (maternal embryonic leucine zipper kinase): Kd 340.0 nM
- PIP4K2B (phosphatidylinositol-5-phosphate 4-kinase type 2 beta): Kd 260.0 nM
